ZYG11A
Homo sapiens, miEAA, miRTarBase mature

microRNAs (100):
hsa-miR-520h, hsa-miR-6720-5p, hsa-miR-1827, hsa-miR-6807-5p, hsa-miR-17-5p, hsa-miR-4433a-3p, hsa-miR-30e-5p, hsa-miR-939-3p, hsa-miR-3689c, hsa-miR-661, hsa-miR-766-3p, hsa-miR-3689b-3p, hsa-miR-455-3p, hsa-miR-1295b-5p, hsa-miR-526b-3p, hsa-miR-3612, hsa-miR-6878-3p, hsa-miR-6799-5p, hsa-miR-3689a-3p, hsa-miR-3913-5p, hsa-miR-7977, hsa-miR-4728-5p, hsa-miR-3130-5p, hsa-miR-6883-5p, hsa-miR-6780a-5p,
hsa-miR-512-3p, hsa-miR-6516-5p, hsa-miR-302a-3p, hsa-miR-4252, hsa-miR-20a-5p, hsa-miR-887-5p, hsa-miR-4649-5p, hsa-miR-30c-1-3p, hsa-miR-373-3p, hsa-miR-2467-3p, hsa-miR-363-5p, hsa-miR-150-5p, hsa-miR-520a-3p, hsa-miR-20b-5p, hsa-miR-6499-3p, hsa-miR-377-5p, hsa-miR-490-3p, hsa-miR-6512-3p, hsa-miR-5186, hsa-miR-302c-3p, hsa-miR-106b-5p, hsa-miR-6744-3p, hsa-miR-4312, hsa-miR-520e-3p, hsa-miR-30c-2-3p,
hsa-miR-106a-5p, hsa-miR-1912-3p, hsa-miR-520c-3p, hsa-miR-372-3p, hsa-miR-520g-3p, hsa-miR-7106-5p, hsa-miR-1273h-5p, hsa-miR-1227-3p, hsa-miR-149-3p, hsa-miR-3165, hsa-miR-6086, hsa-miR-6785-5p, hsa-miR-30b-3p, hsa-miR-6778-3p, hsa-miR-302e, hsa-miR-6788-5p, hsa-miR-4537, hsa-miR-6729-5p, hsa-miR-4257, hsa-miR-4482-5p, hsa-miR-6747-3p, hsa-miR-3192-5p, hsa-miR-650, hsa-miR-302b-3p, hsa-miR-6779-5p,
hsa-miR-6089, hsa-miR-93-5p, hsa-miR-6745, hsa-miR-7703, hsa-miR-483-5p, hsa-miR-6511a-5p, hsa-miR-7151-3p, hsa-miR-3122, hsa-miR-302d-3p, hsa-miR-383-3p, hsa-miR-1910-3p, hsa-miR-7851-3p, hsa-miR-520b-3p, hsa-miR-1324, hsa-miR-520d-3p, hsa-miR-4438, hsa-miR-4793-3p, hsa-miR-4757-5p, hsa-miR-508-5p, hsa-miR-212-5p, hsa-miR-6513-5p, hsa-miR-450a-1-3p, hsa-miR-550b-2-5p, hsa-miR-4486, hsa-miR-519d-3p
